# NFX1 (nuclear transcription factor, X-box binding 1)

Organism: Homo sapiens
Source: ChEA3 tissue library, lymphatic
Content: genes co-expressed with the factor in samples of this tissue

Co-expressed genes (300):
ZNF852, KATNAL2, SMIM5, ZNF225, PCYT1B, ILDR1, RP5-874C20.8, IGHV5-51, PABPN1L, AMPD1, RP11-497J7.2, ZNF136, RP11-296A16.1, TRAV16, INMT-MINDY4, EPO, TRMT2B, AQP11, GLYATL2, NRIP2, TH, IGLV8-61, DEFB124, FRMPD4, PPP1R3F,
MYL2, RP11-762I7.5, RP11-730G20.2, ASIP, ARPC4-TTLL3, RASGEF1C, RP11-146E13.5, SPMIP6, PGC, TRAV8-2, EFHB, DERL3, CNGB1, KLHL30, RPS16, S100A6, TNNT2, ZFP91-CNTF, PFN4, ZNF143, GFAP, RP11-578F21.6, RPL28, TRAF3IP2, S100A9,
TFAP4, GOSR2, TDRD3, NUP88, PRKN, ANKZF1, SLN, PARP6, ZNF833P, RP11-1012A1.4, ACOXL, TOP6BL, MAP1LC3C, FUBP1, SPAG4, CTD-2369P2.10, SYN1, MKX, GRIN2C, HAUS8, MCF2, C7, PTPRN, PRPH, NPM2,
LRRC23, THOC5, SUPT20H, SPSB4, SEPTIN3, VASP, NEMP2, FGF16, HHAT, TMEM59, ADGRB3, CCDC154, SPIN2A, UNC45B, MAP3K9, ZFP37, TCEANC, MTMR14, LA16C-60H5.7, TSLIG2, WASHC3, KCNH8, SUGP1, ELMOD3, CMSS1,
EBF3, BBS9, FAIM2, SLC4A1AP, CFAP46, ACAP1, KCNK2, ZNF236, TRIM63, ZFP82, XPNPEP2, TREM2, TEX264, GRIK5, LYG1, IRX6, ILKAP, TMCO6, KCNQ4, PTCD3, C3, DYM, PMF1-BGLAP, CAPRIN2, TERF2,
TNNI1, NHEJ1, MISO1, SNAPC3, CD81, SGSM3, CLASRP, PPP1R21, HFM1, AMN1, TJAP1, MIOS, COL28A1, SYT5, PSD, BEGAIN, MUTYH, LRRC56, TMEM131L, AMPH, CHURC1-FNTB, ARHGAP44, LGALS12, MILR1, AUP1,
GRIP1, RP11-286N22.8, DNAAF11, RNF130, BSPRY, MYF6, AC007192.4, LDB1, SYCP3, PSME1, TMEM255A, ZNF234, RAD52, ARMC9, ARID1A, ZNF202, TMIGD3, CECR2, RP3-369A17.6, ANKRD23, TOR1AIP1, TTYH1, ZNF461, AC002985.3, GFI1B,
CTD-2192J16.17, LOC102724594, E2F5, PTPN23, FCN3, HECTD4, EIF1, TSEN2, RARRES2, C11orf52, ZNF621, DOC2A, CATSPER2, ZNF586, ZNF335, EIF2D, OSMR, ZNF235, ANXA11, MARF1, MTIF3, PTPRO, KRABD3, ATP5MF-PTCD1, RASL10B,
CARMIL3, TBC1D7, ZNF572, RNF25, ZFP69, ZNF34, DERL1, NCAPH2, CASC3, SLC29A2, HCN2, FXYD6-FXYD2, KAT14, MFGE8, DALRD3, ZNF226, UBR4, PHF12, TFAP2E, ATOX1, TMEM131, ZNF135, IFT27, SAFB, KLF8,
RNF167, UPF2, ANKHD1, POLM, ELMO1, CEP19, COP1, CHD3, MYBPC2, TUT4, STX4, ZFP30, RXFP1, COX19, RIMS4, GAL3ST1, HERPUD2, ZNF283, RBM41, RABEP1, MOK, THRAP3, ACTN2, TUBGCP4, GEM,
LRRC2, HACE1, LIX1L, TMEM143, RP1-130H16.18, COG2, TRDN, RTTN, UBE2M, MTRR, LRRC24, OCEL1, VWA2, RASGRP2, CNOT3, SH2D3A, PPFIBP2, HPGDS, NCOR1, R3HDM1, AC008074.1, RABEPK, PTHLH, CACNA1S, NRAP,
CHD4, MAP7D1, MACO1, ALOX15B, RBM39, IL20RA, SLC2A11, ZNF530, DDX24, ZFP14, FAM13B, ZSCAN29, ZNF439, ATRIP, ENOX1, CABYR, ZNF576, INTS10, ING4, BST2, HUWE1, B4GALNT4, SRRM1, SORCS1, PLEKHA7
